secondary active sulfate transmembrane transporter activity
Candida albicans SC5314, Gene Ontology annotations

Enables the secondary active transfer of sulfate from one side of a membrane to the other. Secondary active transport is the transfer of a solute across a membrane, up its concentration gradient. The transporter binds the solute and undergoes a series of conformational changes. Transport works equally well in either direction and is driven by a chemiosmotic source of energy. Secondary active transporters include symporters and antiporters.

Identifier: GO:0008271
Synonyms: secondary active sulphate transmembrane transporter activity; sulphate porter activity
Parent terms: is a sulfate transmembrane transporter activity; is a secondary active transmembrane transporter activity
Aspect: molecular function
Evidence codes: IEA electronic annotation

Genes annotated directly (1):
- SUL2 (sulfate permease): enables, IEA
